Moderate myopia
Homo sapiens, Human Phenotype Ontology gene annotations

A moderate form of myopia with refractive error of between -3.00 and -6.00 diopters.

Identifier: HP:0031624
Parent terms: is a Myopia

Genes with this phenotype in their diseases (9):
- ASPH (aspartate beta-hydroxylase): facial dysmorphism-lens dislocation-anterior segment abnormalities-spontaneous filtering blebs syndrome (OMIM:601552, 1/2)
- BBS2 (Bardet-Biedl syndrome 2): Bardet-Biedl syndrome 2 (OMIM:615981, 1/1)
- COL9A3 (collagen type IX alpha 3 chain): Stickler syndrome, type 6 (OMIM:620022, 1/3)
- FLNA (filamin A): FLNA-related X-linked myxomatous valvular dysplasia (ORPHA:555877, occasional)
- H4C3 (H4 clustered histone 3): Tessadori-van Haaften neurodevelopmental syndrome 1 (OMIM:619758, 1/3)
- H4C5 (H4 clustered histone 5): Tessadori-Van Haaften neurodevelopmental syndrome 3 (OMIM:619950, 2/17)
- PDE6B (phosphodiesterase 6B): congenital stationary night blindness autosomal dominant 2 (OMIM:163500, 1/1)
- TBC1D32 (TBC1 domain family member 32): retinitis pigmentosa 100 (OMIM:621280, 1/3)
- UBAP1L (ubiquitin associated protein 1 like): Zeitz-Han retinal dystrophy (OMIM:621558, 6/6)
